Transcription factor: MED23 (mediator complex subunit 23)
Species: Homo sapiens
Database: TFLink, small- and large-scale evidence

Targets (2):
- KISS1 (KiSS-1 metastasis suppressor)
- TXNIP (thioredoxin interacting protein)
